SCAF11
Homo sapiens, miEAA, miRTarBase mature

microRNAs (7):
hsa-miR-29c-3p, hsa-miR-92a-3p, hsa-miR-124-3p, hsa-miR-32-5p, hsa-miR-92b-3p, hsa-miR-21-5p, hsa-miR-1-3p
